Organism: Homo sapiens
Source: ChEA3 tissue library, retina
Content: genes co-expressed with the factor in samples of this tissue

Co-expressed genes (300):
GIT1, GRAMD1A, BTBD2, BCKDK, ASPHD1, BCAR1, SF3A2, KIAA2013, PRKCSH, PPDPF, MAP1S, ZNF205, SNAPC2, SCYL1, TRAF7, SDF4, RAB5C, ABHD17A, TADA3, CD81, ZNF579, TBC1D22A, NECTIN2, SLC25A1, JOSD2,
ARHGAP23, LMAN2, ZNF524, SHARPIN, MAP2K2, ZNF358, PACS1, GIPC1, AP2A1, NCOR2, FBXL9P, VKORC1, JMJD8, DDA1, RFXANK, NCKAP5L, UNC93B1, NUCB1, LYPLA2, SIRT6, ZNF628, CSNK1G2, GLIS2, HDAC10, R3HDM4,
INF2, SLC10A3, TMUB1, MED15, TIMM13, CORO1B, TBC1D9B, RAI1, PIGQ, SLC39A13, BORCS8-MEF2B, NSMF, ASB6, PCSK4, YIPF2, CRAT, AGAP3, MPG, ZNF581, AKT1, SLC25A6, FAM174C, HSF1, MBOAT7, CHPF2,
ORAI3, SH3GL1, FAM234A, FBXW5, ZNF668, RPL28, POLR2E, CTB-50L17.10, RBM42, EDEM2, LMF2, MIEN1, UNC45A, RFX1, TCF25, DGCR2, SLC67A1, RNPEPL1, MVB12A, NPRL3, BSG, RNH1, DDOST, MLLT1, SLC38A10,
FKBP8, CASTOR1, MAN2B2, FKBP10, GYS1, SLC25A39, ZBTB45, CASKIN2, PGLS, SHB, CPTP, RAB1B, EMD, TTYH3, POLRMT, COPE, COMT, TMED9, MAPK7, SPHK2, PTPN23, TMEM259, SIX5, RFNG, MRPL12,
B4GALT7, SORBS3, RNF208, STRN4, PLXNB2, HOMER3, MAP3K11, WDR18, TMEM115, LRFN3, LAMTOR1, SSH3, MRPL28, MEGF8, DAPK3, ATG2A, PTPA, TST, ADRM1, RPLP1, CBARP, GLB1, AKT1S1, TRIP6, MROH1,
AGPAT2, BCAP31, METTL26, HSPBP1, CCDC106, CCDC61, HGS, PPIC, EFEMP2, RAB40C, RAB11FIP3, MTSS2, PNPLA6, CHPF, APRT, ZNF837, VPS9D1, INPPL1, WDR24, GNB2, MBD3, ZNF865, ZNF319, PRR12, RALY,
PRDX5, MAN2B1, EIF3G, MXD4, MSRB1, UBXN6, NUDT22, ATP5F1D, NME4, POLD4, SCAF1, ELOB, SMPD1, PIGT, MED16, PPP6R1, TMEM219, EPS8L2, MAP2K7, TMEM86B, ZFTRAF1, ARAP1, PIK3R2, PKN1, RPL36,
NR1H2, RARA, SLC12A4, SCRN2, NAT14, SCAMP4, GRN, NCLN, SLC35C1, TMEM161A, MAN1B1, PLCD3, SCAND1, CYB5R3, ZNF282, RNF40, RNF26, ZC3H3, SLC35B2, CAPN1, PHLDB3, RITA1, DNASE1L1, PLA2G15, FURIN,
ICAM3, GGN, FGFRL1, CIC, BBC3, ARFGAP1, GBA1, PFKL, GAMT, NDUFA11, TRABD, SGTA, MED25, AP3D1, NEK6, TBC1D10B, NME3, CST6, PGAP6, MIB2, TGFB1, SELENOO, NAGS, LRP10, TSR3,
FBRS, EEF2, SEPTIN9, GPX1, RABAC1, FHIP2B, ERCC2, GPC1, TMEM121, UBALD1, SERPINH1, FDX2, LDLRAP1, CANT1, GFUS, TM9SF1, GAA, PHPT1, SYDE1, CYBC1, TKT, XYLT2, GTF2F1, TMEM129, ABCC1,
ADAM15, CCDC124, TSPO, SYNGR2, RELA, SMARCD2, ZNF503, GPS1, POLDIP2, MGRN1, NACC2, AC018755.16, CLPTM1, GALK1, CTF1, SETD1A, TMEM102, ZBTB42, CDC42EP1, MGAT4B, GET3, PLXNB3, TSEN34, FGD1, PCYT2

Transcription factor: ZFPM1 (zinc finger protein, FOG family member 1)
